Organism: Mus musculus (genes given as human orthologs)
Source: Harmonizome dataset MPO Gene-Phenotype Associations
Set type: phenotype
Association: gene-phenotype associations from phenotyping studies of knockout mice
Measurement: association by various assays depending on phenotype

Genes (32):
SPP1, SBNO2, BGLAP, INPP4B, FAM107B, EBF1, PLCG2, CD47, HIVEP3, SNAPC4, CCR2, AMPD3, ABHD5, LRRK1, CLCN7, IL6ST, SOST, TMEM64, CEBPB, PGR, XYLT1, IL20RA, TNFRSF11A, ITGB3, CHAD,
NOS1, THRA, CAV1, AGTR2, NPY2R, HTRA1, AGER

Set: increased trabecular bone thickness
thicker than normal bone with a lattice-like or spongy structure (Mammalian Phenotype Ontology, MP_0009347)
Link: http://www.informatics.jax.org/searches/Phat.cgi?id=MP:0009347
